Organism: Homo sapiens
Source: Probes & Drugs

Targets (7):
- GRM5 (glutamate metabotropic receptor 5): biochemical pActivity 5.04
- HPGD (15-hydroxyprostaglandin dehydrogenase): biochemical pActivity 4.8
- NPC1 (NPC intracellular cholesterol transporter 1): biochemical pActivity 5.5
- PHKA2 (phosphorylase kinase regulatory subunit alpha 2): biochemical pActivity 4.8
- RAB9A (RAB9A, member RAS oncogene family): biochemical pActivity 5.6
- RORC (RAR related orphan receptor C): biochemical pActivity 4.45
- SMN1 (survival of motor neuron 1, telomeric): biochemical pActivity 4.95

Compound: PD181461
